Organism: Danio rerio
Source: ZFIN single-gene phenotypes, by affected structure or process
Aspect: zebrafish anatomy

Genes whose perturbation gives this phenotype (4):
- gdf3 (growth differentiation factor 3): (absent) gdf3<zy51/zy51> (AB) ZDB-PUB-171117-6; (absent) gdf3<zy52/zy52> (AB) ZDB-PUB-171117-6
- hdac1 (histone deacetylase 1): (spatial pattern) hdac1<nl18/nl18> ZDB-PUB-190516-21
- hey2 (hes related family bHLH transcription factor with YRPW motif 2): (increased amount) AB/TL + MO2-hey2 ZDB-PUB-181026-14; (increased distribution) AB/TL + MO2-hey2 ZDB-PUB-181026-14
- shox (shox homeobox): (decreased amount) WT + MO1-shox ZDB-PUB-170624-7

Phenotype: pharyngeal mesoderm
Identifier: ZFA:0001467
Parent terms: is a mesoderm; part of pharynx
